GO term: pinocytosis
Species: Arabidopsis thaliana
Database: Gene Ontology annotations
Description: An endocytosis process that results in the uptake of liquid material by cells from their external environment; literally 'cell drinking'. Liquid is enclosed in vesicles, called pinosomes, formed by invagination of the plasma membrane.
Identifier: GO:0006907
Synonyms: fluid-phase endocytosis
Parent terms: is a endocytosis
Aspect: biological process
Evidence codes: IMP mutant phenotype

Genes annotated directly (1):
- CPI1 (cyclopropyl isomerase): acts upstream of or within, IMP PMID:18223643
